Organism: Schizosaccharomyces pombe
Source: Gene Ontology annotations
Aspect: cellular component
Evidence codes: EXP inferred from experiment; IDA direct assay

Genes annotated directly (2):
- ync13 (Munc family exocytic/endocytic regulator Ync13): is active in, EXP (existence overlaps mitotic anaphase B) PMID:30044717
- ypt3 (Rab11 family GTPase Ypt3): is active in, IDA PMID:30044717

GO term: cleavage furrow leading edge
The 'trough' of the cleavage furrow. This is the part of the cleavage furrow closest to the contractile ring.
Identifier: GO:0090689
Parent terms: is a cellular anatomical structure; part of cleavage furrow
